# calvarial doughnut lesions with bone fragility

Organism: Xenopus tropicalis
Source: Alliance of Genome Resources disease annotations
Evidence codes: IEA electronic annotation

An osteochondrodysplasia that is characterized by low bone mineral density, multiple spinal and peripheral fractures beginning in childhood, and sclerotic doughnut-shaped lesions in the cranial bones.

Associated genes (1):
- sgms2 (sphingomyelin synthase 2): implicated via orthology, IEA based on SGMS2 (Hsa), sgms2a (Dre), sgms2b (Dre)

Identifier: DOID:0080721
Synonyms: calvarial doughnut lesions-bone fragility syndrome; calvarial doughnut lesions with bone fragility with or without spondylometaphyseal dysplasia; CDL; familial doughnut lesions of skull
Parent terms: is a osteochondrodysplasia
